Organism: Homo sapiens
Source: ChEA3 tissue library, liver
Content: genes co-expressed with the factor in samples of this tissue

Co-expressed genes (300):
SPMAP2, NYAP2, FOLR1, CALHM3, SPINK13, WNT10B, CD55, CTC-295J13.3, TEX36, KCNJ18, PASD1, ANLN, AC016717.1, TRIP13, CCN5, SEL1L2, RNF182, KLHL35, RP11-622C24.1, FAM81A, HOXC11, HNRNPA1P38, BEGAIN, RP11-810P12.1, SLC16A6,
FOXN1, OR51B4, SH3GL2, SPINK5, HMX3, EEF1A2, ARL14EPL, NKD2, LLNLR-271C9.1, SPDL1, DLX4, ACTL9, OR2Z1, NUP160, HORMAD1, FTSJ1, CRTC3, KIF26A, CEP55, KIAA1549, HOXC13, SBK3, TBC1D28, TMPOP2, EIF2S3,
NPM1P9, ART1, CNGA3, GLP2R, EIF1P4, HNRNPA1P33, IQGAP1, SET, RP11-451F20.1, SLF1, PPEF1, FOXE1, MYO1E, AHRR, OR51C1, MYO10, FOXL2, TMEM178B, SETSIP, CCT5, TCAM1P, OR51B5, OR51B3P, ICE1, IGFL1P1,
RP11-360O19.1, CHML, HCN2, HOXC10, CCT8, OLR1, DRGX, PCNAP4, KRT80, TBX1, OR51B2, FANCD2P2, CTD-2228K2.2, ALPI, RP11-373E16.1, SLC7A5, LRP8, HOXA13, RP1-258N20.3, BACE2, RPAP3, LIMA1, MN1, RPL7P3, SMC1A,
SLC6A7, FBXL16, BZW2, OSBPL10, DMRT1, AC093106.4, FOXL2NB, PIERCE2, FSTL4, SCML2P1, POLA1, EN2, HPDL, CSE1L, BNIP3P11, IPO7, RPL7A, CTD-2287O16.3, SMS, NCAPG2, GPSM2, PTDSS2, RIMKLB, KRTAP13-2, CREG2,
CCDC166, MCIDAS, OR51B8P, RP11-20I20.1, NPHS1, NCAPD2, MCM2, CLPTM1L, PODXL2, RP11-382A18.3, SP9, BCOR, RFWD3, RAN, EGFR, GPR156, C5orf34, TCP11L1, ZWILCH, ALPP, HUWE1, MFSD12, PBK, SPIN1, RAP1GAP2,
GART, RPS23P8, PLP2, CHRM4, JPH3, ECT2, NIPA1, PRR11, LY6K, PRC1, RRM1, TRABD2A, PIWIL3, LRFN4, TEAD1, ANKRD33B, CUX1, LPCAT1, RAET1K, CCDC92B, YWHAQ, KCNK15, SNRPA1, KCNQ2, KCNJ12,
CEP72, MSLNL, TINCR, E2F7, AC138647.1, IMPDH1, HOXC9, PRKCI, MARCHF10, XAGE2, CIMAP1D, AHNAK2, RARG, RAB10, NPTX1, RACGAP1, PABPC1, MASTL, MUC12, PALS1, RIBC2, NDC1, RNF212, SLC38A1, HNRNPR,
PPIA, RPA1, ZNF890P, RPL12, GBX2, PLCD3, MAGEB6, CTC-360J11.4, RFC5, BTBD3, CT45A10, RPL6, RP3-388M5.8, HMG20B, GIPC3, B4GALNT2P1, SLCO3A1, IGF1R, MED15P6, NHS, EYA4, RMI1, RP5-878I13.2, RPL23AP56, PLEKHA2,
GTF3C4, SIM2, IGHV4OR15-8, POLA2, RPS2, FBN2, PIK3C2B, MAPRE1, OLFML2A, UHRF1, SMC3, SNRNP200, CDC6, NPM1, PFKM, COL6A4P1, NAP1L1, QSER1, GOLGA8UP, RPLP0, IRS4, SCARA5, SLC25A24, RALB, PKN3,
AC004692.5, YWHAE, PSG6, NEK2, ODAD2, AC090505.5, RP11-795A2.3, SLC35F3, RBBP7, CENPA, CDYL, TMOD3, RP6-24A23.6, RAD1, MEOX1, SAMD11, C20orf141, KDM1A, CCDC6, SPATA31D2P, HDAC1P2, KHDRBS1, HNRNPA1P30, ELF4, KIF23,
STRIP2, TNNT1, NCR3LG1, GINS4, SSRP1, POU5F1P6, PRR5L, CDK2, SCIN, RP11-424C20.2, RPL7P8, HS6ST3, OR51M1, TKT, SLC5A5, RP4-777G9.1, SLC12A3, SHCBP1, HNRNPU, CRIPTOP4, OR1A2, CIZ1, PORCN, CHD3, TPX2

Transcription factor: ZNF860 (zinc finger protein 860)
